Organism: Xenopus tropicalis
Source: Gene Ontology annotations
Aspect: biological process
Evidence codes: IBA biological aspect of ancestor

Genes annotated directly (1):
- vamp4 (vesicle associated membrane protein 4): involved in, IBA

Further genes annotated to more specific terms (3):
lyplal1, cnst, lypla1

GO term: regulation of Golgi to plasma membrane protein transport
Any process that modulates the frequency, rate or extent of the transport of proteins from the Golgi to the plasma membrane.
Identifier: GO:0042996
Parent terms: is a regulation of protein transport; is a regulation of vesicle-mediated transport; is a regulation of protein localization to plasma membrane
Regulates: regulates Golgi to plasma membrane protein transport
Child terms with annotated genes: negative regulation of Golgi to plasma membrane protein transport (2); positive regulation of Golgi to plasma membrane protein transport (1)
